Organism: Mus musculus
Source: Gene Ontology annotations
Aspect: biological process
Evidence codes: IEA electronic annotation; IEP expression pattern; IGI genetic interaction; IMP mutant phenotype; ISO sequence orthology; ISS sequence or structural similarity; NAS non-traceable author statement

Genes annotated directly (65):
- Psen2 (presenilin 2): acts upstream of or within, IGI with Psen1 PMID:16169548
- Dkk1 (dickkopf WNT signaling pathway inhibitor 1): acts upstream of or within, IGI with En1 PMID:15242796; IGI with Wnt7a PMID:15242796
- Mustn1 (musculoskeletal, embryonic nuclear protein 1): involved in, IEA
- Acd (adrenocortical dysplasia): acts upstream of or within, IMP PMID:15537664
- Hoxc10 (homeobox C10): acts upstream of or within, IGI with Hoxa10 PMID:12869760; IGI with Hoxd10 PMID:12869760
- En1 (engrailed 1): acts upstream of or within, IGI with Dkk1 PMID:15242796; IGI with Wnt7a PMID:15242796; IMP PMID:8684466 | involved in, IMP PMID:7624797
- Psen1 (presenilin 1): acts upstream of or within, IGI with Psen2 PMID:16169548
- Fgf9 (fibroblast growth factor 9): acts upstream of or within, IMP PMID:17576930
- Grem1 (gremlin 1, DAN family BMP antagonist): acts upstream of or within, IMP PMID:12808456
- Chst11 (carbohydrate sulfotransferase 11): acts upstream of or within, IMP PMID:16079159
- Hoxd11 (homeobox D11): acts upstream of or within, IGI with Hoxa11 PMID:14668414
- Msx1 (msh homeobox 1): acts upstream of or within, IGI with Msx2 PMID:15930102; IGI with Msx2 PMID:19422820; IGI with Shh PMID:19422820
- Tbx4 (T-box 4): acts upstream of or within, IMP PMID:12736212
- Pbx2 (pre B cell leukemia homeobox 2): acts upstream of or within, IGI with Pbx1 PMID:16672333
- Sp9 (trans-acting transcription factor 9): involved in, IMP PMID:15358670
- Prrx1 (paired related homeobox 1): acts upstream of or within, IGI with Prrx2 PMID:9729491; IGI with Prrx2 PMID:9882503
- Megf8 (multiple EGF-like-domains 8): involved in, IMP PMID:24052814
- Gja5 (gap junction protein, alpha 5): acts upstream of or within, IMP PMID:15923624
- Shh (sonic hedgehog signaling molecule): acts upstream of or within, IGI with Ptch1 (occurs in hand) PMID:11389830; IGI with Ptch1 (occurs in foot) PMID:11389830; IMP PMID:15315763; IGI with Gli3 PMID:19422820; 2 more
- Gli3 (GLI-Kruppel family member GLI3): acts upstream of or within, IMP PMID:12142027; IMP PMID:12435361; IMP PMID:12435627; IGI with Ihh PMID:16284117; 3 more
- Prickle1 (prickle planar cell polarity protein 1): involved in, IMP PMID:23913870
- Hoxd13 (homeobox D13): acts upstream of or within, IMP PMID:11850178
- Fras1 (Fraser extracellular matrix complex subunit 1): acts upstream of or within, IMP PMID:23469164 | involved in, IEA
- Lmx1b (LIM homeobox transcription factor 1 beta): involved in, NAS PMID:10767331
- Frem2 (Fras1 related extracellular matrix protein 2): involved in, IEA
- C2cd3 (C2 calcium-dependent domain containing 3): acts upstream of or within, IMP PMID:19004860
- Dlx5 (distal-less homeobox 5): acts upstream of or within, IGI with Dlx6 PMID:12112878; IGI with Dlx6 PMID:18326838; IGI with Trp63 PMID:18326838
- Ptch1 (patched 1): acts upstream of or within, IGI with Shh PMID:11389830; IMP PMID:11784021
- Sp8 (trans-acting transcription factor 8): acts upstream of or within, IMP PMID:14597661 | involved in, IMP PMID:15358670
- Lrp4 (low density lipoprotein receptor-related protein 4): acts upstream of or within, IMP PMID:16207730; IMP PMID:17119023
- Dlx6 (distal-less homeobox 6): acts upstream of or within, IGI with Dlx5 PMID:12112878; IGI with Dlx5 PMID:18326838; IGI with Trp63 PMID:18326838
- Lrp6 (low density lipoprotein receptor-related protein 6): acts upstream of or within, IGI with Sost PMID:20359476
- Cyp26b1 (cytochrome P450, family 26, subfamily b, polypeptide 1): acts upstream of or within, IMP PMID:15030763
- Notch1 (notch 1): acts upstream of or within, IGI with Notch2 (results in morphogenesis of hand) PMID:16169548; IGI with Notch2 (results in morphogenesis of foot) PMID:16169548 | involved in, IEA
- Ski (ski proto-oncogene): acts upstream of or within, IMP PMID:12435627
- Tbx5 (T-box 5): acts upstream of or within, IMP PMID:12736217; IGI with Sall4 PMID:16380715 | involved in, ISS; IEA; ISO
- Pbx1 (pre B cell leukemia homeobox 1): acts upstream of or within, IGI with Pbx2 PMID:16672333
- Msx2 (msh homeobox 2): acts upstream of or within, IGI with Msx1 PMID:15930102; IGI with Msx1 PMID:19422820; IGI with Shh PMID:19422820
- Dicer1 (dicer 1, ribonuclease type III): acts upstream of or within, IMP PMID:16040801
- Twist1 (twist basic helix-loop-helix transcription factor 1): acts upstream of or within, IMP PMID:11350121; IMP PMID:12142027; IMP PMID:15030764
- Alx1 (ALX homeobox 1): acts upstream of or within, IGI with Alx4 PMID:9847249
- Bmp7 (bone morphogenetic protein 7): acts upstream of or within, IGI with Bmp4 PMID:9664686; IMP PMID:9664686
- Bmp4 (bone morphogenetic protein 4): acts upstream of or within, IGI with Bmp7 PMID:9664686; IMP PMID:9664686
- Fbn2 (fibrillin 2): acts upstream of or within, IMP PMID:11285249; IMP PMID:11350121
- Hnf1a (HNF1 homeobox A): acts upstream of or within, IGI with Lef1 PMID:10090727
- Wnt5a (WNT family member 5A): acts upstream of or within, IMP PMID:10021340
- Wdr19 (WD repeat domain 19): acts upstream of or within, IMP PMID:22228095
- Prrx2 (paired related homeobox 2): acts upstream of or within, IGI with Prrx1 PMID:9729491; IGI with Prrx1 PMID:9882503
- Mosmo (modulator of smoothened): acts upstream of or within, IMP PMID:34486668
- Fgf4 (fibroblast growth factor 4): acts upstream of or within, IGI with Fgf8 PMID:15328019
- Aldh1a2 (aldehyde dehydrogenase family 1, subfamily A2): acts upstream of or within, IMP PMID:14623241
- Fgfr1 (fibroblast growth factor receptor 1): acts upstream of or within, IMP PMID:16207751
- Hoxd10 (homeobox D10): acts upstream of or within, IGI with Hoxa10 PMID:12869760; IGI with Hoxc10 PMID:12869760
- Hoxa10 (homeobox A10): acts upstream of or within, IGI with Hoxc10 PMID:12869760; IGI with Hoxd10 PMID:12869760
- Notch2 (notch 2): acts upstream of or within, IGI with Notch1 PMID:16169548 | involved in, IEA
- Trp63 (transformation related protein 63): acts upstream of or within, IMP PMID:10227293; IGI with Dlx5 PMID:18326838; IGI with Dlx6 PMID:18326838
- Hoxa11 (homeobox A11): acts upstream of or within, IGI with Hoxd11 PMID:14668414
- Lef1 (lymphoid enhancer binding factor 1): acts upstream of or within, IGI with Hnf1a PMID:10090727
- Gdf5 (growth differentiation factor 5): acts upstream of or within, IMP PMID:15542031
- Mbnl1 (muscleblind like splicing regulator 1): involved in, IEP PMID:12915312
- Wnt7a (WNT family member 7A): acts upstream of or within, IGI with Dkk1 PMID:15242796; IGI with En1 PMID:15242796
- Sall4 (spalt like transcription factor 4): acts upstream of or within, IGI with Tbx5 PMID:16380715; IMP PMID:16380715
- Shox2 (SHOX homeobox 2): acts upstream of or within, IMP PMID:16537395; IMP PMID:17481601
- Dync2h1 (dynein cytoplasmic 2 heavy chain 1): acts upstream of or within, IMP PMID:16229832
- Tgfb2 (transforming growth factor, beta 2): involved in, IMP PMID:9217007

Further genes annotated to more specific terms (82):
- Hoxa13 (homeobox A13)
- Rab23 (RAB23, member RAS oncogene family)
- Grhl2 (grainyhead like transcription factor 2)
- Cnpy4 (canopy FGF signaling regulator 4)
- Tbx3 (T-box 3)
- Sfrp2 (secreted frizzled-related protein 2)
- Gna12 (guanine nucleotide binding protein, alpha 12)
- Smad4 (SMAD family member 4)
- Hoxc11 (homeobox C11)
- Hdac1 (histone deacetylase 1)
- Cacna1c (calcium channel, voltage-dependent, L type, alpha 1C subunit)
- Wdpcp (WD repeat containing planar cell polarity effector)
- Mks1 (MKS transition zone complex subunit 1)
- Ift88 (intraflagellar transport 88)
- Rarg (retinoic acid receptor, gamma)
- Map3k20 (mitogen-activated protein kinase kinase kinase 20)
- Pitx1 (paired-like homeodomain transcription factor 1)
- Ror2 (receptor tyrosine kinase-like orphan receptor 2)
- Intu (inturned planar cell polarity protein)
- Ift140 (intraflagellar transport 140)
- Mycn (Mycn proto-oncogene, bHLH transcription factor)
- Fgf8 (fibroblast growth factor 8)
- Lmbr1 (limb region 1)
- Tfap2a (transcription factor AP-2, alpha)
- Pitx2 (paired-like homeodomain transcription factor 2)
- Chd7 (chromodomain helicase DNA binding protein 7)
- Lrp5 (low density lipoprotein receptor-related protein 5)
- Tbx2 (T-box 2)
- Gas1 (growth arrest specific 1)
- Fzd6 (frizzled class receptor 6)
- Tbc1d32 (TBC1 domain family, member 32)
- Bcl2l11 (BCL2 like 11)
- Sall1 (spalt like transcription factor 1)
- Bmpr1a (bone morphogenetic protein receptor, type 1A)
- Wnt9a (WNT family member 9A)
- Rspo2 (R-spondin 2)
- Nipbl (NIPBL cohesin loading factor)
- Lnpk (lunapark, ER junction formation factor)
- Aff3 (AF4/FMR2 family, member 3)
- Ece1 (endothelin converting enzyme 1)
- Rpgrip1l (Rpgrip1-like)
- Fbxw4 (F-box and WD-40 domain protein 4)
- Gja1 (gap junction protein, alpha 1)
- Gli2 (GLI-Kruppel family member GLI2)
- Ift52 (intraflagellar transport 52)
- Zbtb16 (zinc finger and BTB domain containing 16)
- Alx3 (aristaless-like homeobox 3)
- Ttbk2 (tau tubulin kinase 2)
- Med1 (mediator complex subunit 1)
- Gpc3 (glypican 3)
- Flvcr1 (feline leukemia virus subgroup C cellular receptor 1)
- Alx4 (aristaless-like homeobox 4)
- Rdh10 (retinol dehydrogenase 10 (all-trans))
- Ift122 (intraflagellar transport 122)
- Bax (BCL2-associated X protein)
- Tmem231 (transmembrane protein 231)
- Ctnnb1 (catenin beta 1)
- Nog (noggin)
- Osr2 (odd-skipped related 2)
- Hdac2 (histone deacetylase 2)
- Crabp2 (cellular retinoic acid binding protein II)
- Tmem107 (transmembrane protein 107)
- Smarca4 (SWI/SNF related, matrix associated, actin dependent regulator of chromatin, subfamily a, member 4)
- Hand2 (heart and neural crest derivatives expressed 2)
- Hoxd9 (homeobox D9)
- Rarb (retinoic acid receptor, beta)
- Reck (reversion-inducing-cysteine-rich protein with kazal motifs)
- Mecom (MDS1 and EVI1 complex locus)
- Hoxa9 (homeobox A9)
- Bpnt2 (3'(2'), 5'-bisphosphate nucleotidase 2)
- Cplane1 (ciliogenesis and planar polarity effector 1)
- Osr1 (odd-skipped related transcription factor 1)
- Gnas (GNAS complex locus)
- Wnt3 (WNT family member 3)
- B9d1 (B9 protein domain 1)
- Fuz (fuzzy planar cell polarity protein)
- Tulp3 (TUB like protein 3)
- Ift54 (intraflagellar transport 54)
- Gnaq (guanine nucleotide binding protein, alpha q polypeptide)
- Runx2 (runt related transcription factor 2)
- Hoxd12 (homeobox D12)
- Ihh (Indian hedgehog)

GO term: embryonic limb morphogenesis
The process, occurring in the embryo, by which the anatomical structures of the limb are generated and organized. A limb is an appendage of an animal used for locomotion or grasping.
Identifier: GO:0030326
Parent terms: is a limb morphogenesis; is a embryonic appendage morphogenesis
Child terms with annotated genes: embryonic forelimb morphogenesis (36); embryonic hindlimb morphogenesis (35); embryonic skeletal limb joint morphogenesis (3); embryonic digit morphogenesis (74)
